microRNA set: CDC25B
Species: Homo sapiens
Database: miEAA, NPInter mature

microRNAs (16):
- hsa-miR-1197
- hsa-miR-1286
- hsa-miR-1321
- hsa-miR-299-3p
- hsa-miR-3065-3p
- hsa-miR-409-3p
- hsa-miR-425-3p
- hsa-miR-4254
- hsa-miR-4261
- hsa-miR-486-3p
- hsa-miR-663a
- hsa-miR-744-3p
- hsa-miR-762
- hsa-miR-765
- hsa-miR-877-3p
- hsa-miR-940
